Organism: Sus scrofa
Source: Gene Ontology annotations
Aspect: molecular function
Evidence codes: IBA biological aspect of ancestor; IEA electronic annotation

Genes annotated directly (2):
- CPOX: enables, IEA; IBA
- RSAD1 (radical S-adenosyl methionine domain containing 1): enables, IEA

GO term: coproporphyrinogen oxidase activity
Catalysis of the reaction: coproporphyrinogen III + 2 H+ + O2 = 2 CO2 + 2 H2O + protoporphyrinogen IX.
Identifier: GO:0004109
Synonyms: coprogen oxidase activity; coproporphyrinogen-III oxidase activity; coproporphyrinogenase activity
Parent terms: is a oxidoreductase activity, acting on the CH-CH group of donors, oxygen as acceptor
